Organism: Homo sapiens
Source: ChEA3 tissue library, fibroblast
Content: genes co-expressed with the factor in samples of this tissue

Co-expressed genes (300):
OR4C5, RP11-107P7.6, RP4-803A2.2, RP11-178C3.6, FAAH2, CTD-3018O17.5, CHCHD4P4, RPL37P25, RP11-524O24.2, RP11-40C6.2, PABPC1L, ALG1L10P, GTF2IRD1P1, ARL4AP2, LRGUK, MKNK1, AC140076.1, AL355480.4, RP11-210N13.1, CEP162, ZNF518A, RP11-262M14.2, POLH, SEPTIN1, SSUH2,
RP11-367H5.8, RP11-668G10.2, HMGB1P3, RP1-99E18.2, REP15, AGER, OR52V1P, TUT7, CSPG4P12, ZBTB9, AMZ2P2, CFAP144P1, SLCO6A1, TMLHE, RP11-587P21.1, RP11-384B12.2, RP3-481F12.1, RP11-221H10.1, RP11-526K21.2, AC009120.3, PPP3CC, GPR143, MTND5P24, MTND5P15, TDP1,
TRIM32, RP11-686D22.7, HMGN2P34, CNPY3, LARP1B, ABCD3, DDC, RP11-74D7.1, CTD-2060C23.1, CEPT1, RP13-685P2.8, POMGNT2, RPL39P40, CYB5R5, CASP9, RIDA, HYKK, TGM3, MAGI2, HNRNPCP9, RPL7L1P4, RP11-291O7.1, TMEM221, LARP1BP1, LRP5L,
ARGFXP2, CHKA, TAF7L, WNK4, RP11-123K3.4, RP13-228J13.5, PIGC, AGO3, ARF4P2, RPL17P26, USP33, OR7E2P, AC008074.1, TMEM171, SIGLEC9, SYCP2, SUCO, YWHABP1, FAM9C, ALG1L2, TRBV12-4, HTR5BP, UNC13B, HNRNPDLP2, RP11-824M15.3,
DDX56, CSTF1, AHI1, SLC16A7, PTPRQ, OR2B2, GTPBP4, POLE3, KCNJ14, CYB5AP4, PPM1A, NDUFS3, C18orf54, POLG, TTLL6, AC007040.11, RP11-441M10.1, LNPK, SLC35B1, TTC6, ZNF7, ERV3-1, THAP12P9, PHF20L1, COX11P1,
BBX, CNN3P1, FRG2B, TRIM16L, RTL10, CTD-2583A14.11, RP5-854E16.2, STK3, RP11-58A11.2, CFAP210, TMCO4, FAM133B, ZNF433, FYTTD1, NUP58, PPHLN1, AMY2B, CCDC66, USP26, RPL7L1P12, SLC52A3, SH3GL3, LARP4B, NTN5, AP3M2,
RP11-15B24.5, SRSF8, CTB-159G17.3, TTLL11, AC079907.1, SMIM11B, XRRA1, ZNF559-ZNF177, MTRF1L, WI2-89927D4.1, LPCAT4, TUBB1, SRIP2, TMEM150B, MLLT10, CABIN1, PPFIA1, AC008759.1, NANP, RP11-415I12.1, CCDC200, EXOSC3, TMEM105, NEMF, MFSD1P1,
AK5, RP11-30K9.1, RGL3, VPS26BP1, NMRAL1, IGHVII-30-43, CBY1, BRWD3, FANCF, C1orf146, KLHL20, CPA3, GPAA1P2, MPHOSPH10, RRP12, SLMAP, SNAP23, RINT1, B3GALNT2, TARS1, AC004824.1, AC004824.2, RP11-79D8.2, GAPDHP59, MT1P1,
NDUFB4P1, NECTIN4-AS1, PELO, GARRE1, AL691477.1, PYGM, TMEM87A, WNT9B, SMCO1, RP11-956A19.1, AC090154.1, AL353898.1, COX7CP1, SHPRH, CD8A, AC131263.1, ZNF37BP, CTD-2033A16.2, CCDC138, SRL, RP11-231P20.2, CTB-134H23.2, YIPF7, RP11-624J6.2, COMMD1,
ZNF33B, AC016894.1, C17orf107, AMOTL1, DCP1A, RASL10B, DAXX, CPT1C, AC005086.2, ZNF157, CCDC60, RPL21P43, GOLGA8IP, RP11-927P21.12, AC007347.1, MAP6D1, SMIM7, CCDC57, TRNT1, EMSY, DTNBP1, ADH5P3, DENR, VSTM1, ATAD2B,
APOF, R3HDML, PRR19, FAM178B, AC007326.1, RP11-64C12.3, C22orf23, AC017081.1, AC017081.3, ZNF875, TMPRSS11BNL, SLC7A11, CYP4F8, RP11-615I16.1, PLEKHM1P1, ANXA13, PUM3, RPL21P23, OR10V3P, TDG, NR2F2, TXNP6, FOXC1, TTLL10, CPLANE1,
RP11-395L14.17, RP11-347C12.3, FAM76A, GRIK1, ATP5MC1P5, RP11-212F11.1, MTND5P23, RP11-91P24.1, MRPS9, DLGAP1, CCDC136, ESF1, TRPM6, MTCYBP7, OR8S1, RP11-346E8.1, TRMT10A, RP11-8L18.2, VAV1, TTK, RP11-299L17.1, RP11-294O2.1, FOXF2, RP11-346I3.2, ARL11

Transcription factor: ZNF211 (zinc finger protein 211)
